Organism: Rattus norvegicus
Source: Rat Genome Database disease ontology annotations
Evidence codes: ISO sequence orthology

Genes annotated directly (1):
- Grin2b (glutamate ionotropic receptor NMDA type subunit 2B): ISO from OMIM; ISO from ClinVar PMID:16199547

Disease: developmental and epileptic encephalopathy 27
A developmental and epileptic encephalopathy characterized by early onset seizures, delayed psychomotor development and intellectual disability with variable severity that has material basis in heterozygous mutation in the GRIN2B gene on chromosome 12p12.
Identifier: DOID:0080444
Synonyms: DEE27; early infantile epileptic encephalopathy 27; EIEE27
Parent terms: is a early infantile epileptic encephalopathy; is a autosomal dominant disease; is a developmental and epileptic encephalopathy
